# PMC6334985 F7

Organism: Homo sapiens
Source: Enrichr library PFOCR Pathways 2023
Set type: genes read from a pathway figure of a published paper
Resource: https://pfocr.wikipathways.org/

Genes (52):
- CRK (CRK proto-oncogene, adaptor protein)
- TRPM1 (transient receptor potential cation channel subfamily M member 1)
- PTPRE (protein tyrosine phosphatase receptor type E)
- RGS7 (regulator of G protein signaling 7)
- PDE6D (phosphodiesterase 6D)
- CABP4 (calcium binding protein 4)
- CRX (cone-rod homeobox)
- CAT (catalase)
- OTX2 (orthodenticle homeobox 2)
- NES (nestin)
- LAMC1 (laminin subunit gamma 1)
- CRB1 (crumbs cell polarity complex component 1)
- GNAT1 (G protein subunit alpha transducin 1)
- FSCN2 (fascin actin-bundling protein 2, retinal)
- OAT (ornithine aminotransferase)
- RBP1 (retinol binding protein 1)
- CNGB3 (cyclic nucleotide gated channel subunit beta 3)
- ADAM9 (ADAM metallopeptidase domain 9)
- ESRRB (estrogen related receptor beta)
- AIPL1 (AIP like 1 HSP90 co-chaperone)
- GUCY2EP (guanylate cyclase 2E, pseudogene)
- RS1 (retinoschisin 1)
- ROM1 (retinal outer segment membrane protein 1)
- RDH13 (retinol dehydrogenase 13)
- BHLHE23 (basic helix-loop-helix family member e23)
- RDH12 (retinol dehydrogenase 12)
- NDUFS4 (NADH:ubiquinone oxidoreductase subunit S4)
- XPA (XPA, DNA damage recognition and repair factor)
- C3 (complement C3)
- ERC2 (ELKS/RAB6-interacting/CAST family member 2)
- RPGR (retinitis pigmentosa GTPase regulator)
- RP1 (RP1 axonemal microtubule associated)
- RHD (Rh blood group D antigen)
- RP2 (RP2 activator of ARL3 GTPase)
- RHO (rhodopsin)
- MEF2D (myocyte enhancer factor 2D)
- CPLX4 (complexin 4)
- GUCY2D (guanylate cyclase 2D, retinal)
- APOE (apolipoprotein E)
- USH2A (usherin)
- TUB (TUB bipartite transcription factor)
- GNB1 (G protein subunit beta 1)
- PITPNM2 (phosphatidylinositol transfer protein membrane associated 2)
- EGFLAM (EGF like, fibronectin type III and laminin G domains)
- GABPA (GA binding protein transcription factor subunit alpha)
- CP (ceruloplasmin)
- ABCA4 (ATP binding cassette subfamily A member 4)
- PRPH2 (peripherin 2)
- GNGT1 (G protein subunit gamma transducin 1)
- CHM (CHM Rab escort protein)
- HTT (huntingtin)
- LAMB2 (laminin subunit beta 2)

Study: PMC6334985
